GO term: IMP cyclohydrolase activity
Species: Caenorhabditis elegans
Database: Gene Ontology annotations
Description: Catalysis of the reaction: IMP + H2O = 5-formamido-1-(5-phosphoribosyl)imidazole-4-carboxamide.
Identifier: GO:0003937
Parent terms: is a cyclohydrolase activity
Aspect: molecular function
Evidence codes: IBA biological aspect of ancestor; IDA direct assay; IEA electronic annotation

Genes annotated directly (1):
- atic-1 (Bifunctional purine biosynthesis protein ATIC;Phosphoribosylaminoimidazolecarboxamide formyltransferase): enables, IDA PMID:29414769; IEA; IBA
